abnormal liver triglyceride level
Mus musculus, Mouse Genome Informatics, Mammalian Phenotype annotations of single-gene genotypes

aberrant concentration of naturally occurring esters of three fatty acids and glycerol in the liver; triglycerides are widespread in adipose tissue, commonly circulate in the blood in the form of lipoproteins, and are involved in the process of bidirectional transference of adipose fat and blood glucose with the liverower than normal concentration of triacylglycerols in the liver

Identifier: MP:0012778
Synonyms: abnormal hepatic triglyceride level
Parent terms: is a abnormal triglyceride level; is a abnormal liver morphology
Child terms with annotated genes: increased liver triglyceride level (105); decreased liver triglyceride level (92)

Genes whose perturbation gives this phenotype (1):
- Igf2bp2 (insulin-like growth factor 2 mRNA binding protein 2): Igf2bp2<tm1Mini>/Igf2bp2<tm1Mini> PMID:25863250

Further genes annotated to more specific terms (189):
Fabp1, Sra1, Ptpn11, Lncenc1, Lgals3, Gatm, Sik3, Chka, Adipor1, Hsd3b7, Ppargc1a, Nadk2, Pnpla8, Nr3c1, Agpat2, Trim37, Ins2, Pon3, Negr1, Gprc6a, C1qtnf5, Arv1, Ncoa3, Adipoq, Ccny,
Creb3, Bco2, Pparg, Gpr61, Acot13, Akt2, Tlr4, Sertad2, Pnpla3, Slc25a13, Fads2, Cyth3, Hint2, Mc4r, Or4m1, Egr1, Phkb, Lpin1, Hmgcs2, G0s2, Kmt2b, Cebpa, Prkab1, Rgn, Nlrp3,
Scd2, Bmal1, C2cd5, Agrp, Abhd6, Mapk8ip1, Akt1, Mpzl3, Serac1, Nr0b2, Pex11a, Abhd5, Sis, Pex1, Prlh, Mtarc1, Tmem68, Pck1, Mirc54, Plin2, Adipor2, Lyplal1, Gna11, Abcg1, Slc27a5,
Ces1g, Ffar3, Apoc1, Sox17, Ppard, Hif1an, Sesn2, Cdkal1, Fhip2b, Cav1, Lipa, C1qtnf1, Gpam, Socs2, Nr1h4, Epm2a, Acacb, Foxo6, Stard10, Ncoa5, Sirt7, Plaat3, Nr2c2, Crbn, Mlxipl,
Steap4, Lmna, Gpr12, Foxa2, Zbtb22, Lipi, Lrp6, Fgl1, Cyp27a1, Fgf21, Iars1, Mttp, Slc5a10, Retn, Ccdc92, Ilrun, Ralgapa1, Prkar2b, Prkcd, Hrh1, Ces1d, Plin5, G6pc1, Mecp2, Scp2,
Mirc13, Pnpla7, C1qtnf9, Scd1, Hkdc1, 2010003K11Rik, 3930402G23Rik, Gucy2c, Bscl2, Gramd1c, Cpt1c, Hsd17b13, Sirt3, Serpina12, Enho, Mir122, Slc25a24, Kbtbd2, Dgat1, Osmr, Pnpla2, Helz2, Lipe, Ces2a, Cd36,
Ldlr, Ccdc3, Gys2, Foxo1, Orm2, C1qtnf2, Acot12, Cxcl14, Prdx5, Nr1d1, Serpine1, Akr1b7, Pank1, Ercc1, Prox1, Ffar4, Lepr, Srebf1, Mtfmt, Slc13a5, Ffar1, Lcn2, Iigp1c, Pgrmc1, Jund,
Cbl, Opa3, Il10, Dgat2, Lpin2, Itprid2, Wdfy2, Dbi, Slc67a1, Mgll, Lep, Tm6sf2, Sidt2, Ppargc1b
